Organism: Homo sapiens
Source: Enrichr library Rare Diseases AutoRIF ARCHS4 Predictions
Set type: genes associated with a disease
Resource: https://amp.pharm.mssm.edu/geneshot/

Genes (200):
ABAT, ABCA2, ABTB1, ACSBG1, ACSL6, ADCY8, ADCYAP1R1, ADGRB1, ADORA1, AGFG2, AGT, AHSP, AIF1L, AIFM3, ALDH1L1, APC2, APLNR, APOE, AQP1, AQP4, ARHGEF4, ASPNAT, ATP13A4, ATP1A2, ATP1B2,
ATP6V0E2, B3GAT1, BAALC, BBS2, BCAN, BCL2L1, BCL6, C1QL1, C2orf72, C4A, CADM4, CALM1, CAPN5, CARNS1, CDC42EP4, CDK18, CEACAM3, CERS1, CHI3L1, CLIP2, CLU, CNP, COL20A1, COLGALT2, CORO2B,
CRYAB, CSPG5, CST3, CTNND2, CYP4F12, DAAM2, DBI, DCLK2, DDR1, DIPK1C, DMTN, DNAJB2, DTNA, ELOVL2, EPB42, EPN2, ETNPPL, ETV1, FABP1, FAM168A, FAM181B, FGF1, FKBP8, FMNL2, GABBR1,
GDF1, GLTPD2, GPM6B, GPR37, GPR37L1, GPRC5B, GRIK3, GYPC, HAPLN2, HBA2, HBB, HBM, HBQ1, HEPN1, HNF4A, IFIT1B, IL17D, ITM2B, ITM2C, ITPK1, ITPKB, KAT2B, KCNJ10, KLHL4, LANCL2,
LGI3, LMTK1, LRIG1, LRP4, MAG, MAOB, MAPK4, MAPK8IP1, MBP, METRN, MLC1, MMD2, MMP25, MOG, MT3, MTSS2, MTURN, MYRF, NACC2, NCAN, NDRG2, NEU4, NFIX, NLGN3, NMB,
NRCAM, NRXN2, OBP2A, OLFM2, OLIG1, OLIG2, OSBP2, PADI2, PAQR6, PAQR8, PCDHGC3, PGLYRP1, PHOSPHO1, PHYHIPL, PLEKHB1, PLP1, PLXNB3, PMP2, PRODH2, PRR18, PSD2, PTGDS, PTPRZ1, QKI, R3HDM4,
RAP1GAP, RASL10A, RASSF2, RASSF4, RGMA, ROM1, RTKN, RUNDC3A, S100B, SCARA3, SCD5, SDC3, SEC61G, SEPTIN4, SEPTIN8, SFXN5, SLC1A2, SLC1A3, SLC22A17, SLC25A18, SLC25A39, SLC38A3, SLC39A5, SLC4A4, SLC6A1,
SMOC1, SOX8, SPARCL1, SYT11, THRA, TIMP4, TMEM132E, TMEM235, TMT1A, TMT1B, TNK2, TNR, TPPP, TRIM15, TRIM47, TRIM9, TSC22D4, TSPAN3, TSPO2, TTYH1, TTYH2, VEGFA, VXN, WBP2, YPEL3

Gene list: Vascular hyalinosis
